# syntaxin

Organism: Homo sapiens
Source: Harmonizome dataset GeneRIF Biological Term Annotations
Set type: biological term
Association: gene-biological term associations from literature-supported statements describing functions of genes
Measurement: association by literature curation

Genes (68):
- ABCA1 (ATP binding cassette subfamily A member 1)
- APP (amyloid beta precursor protein)
- ATP6V1H (ATPase H+ transporting V1 subunit H)
- CACNA1D (calcium voltage-gated channel subunit alpha1 D)
- CD6 (CD6 molecule)
- CFTR (CF transmembrane conductance regulator)
- CHMP2B (charged multivesicular body protein 2B)
- COG4 (component of oligomeric golgi complex 4)
- DAPK1 (death associated protein kinase 1)
- FLOT1 (flotillin 1)
- GNAS (GNAS complex locus)
- GOLGA2 (golgin A2)
- GOPC (golgi associated PDZ and coiled-coil motif containing)
- GOSR1 (golgi SNAP receptor complex member 1)
- HSPBP1 (HSPA (Hsp70) binding protein 1)
- HTT (huntingtin)
- KCNB1 (potassium voltage-gated channel subfamily B member 1)
- KCNQ3 (potassium voltage-gated channel subfamily Q member 3)
- KDR (kinase insert domain receptor)
- LAMP2 (lysosome associated membrane protein 2)
- MARCHF2 (membrane associated ring-CH-type finger 2)
- MMP14 (matrix metallopeptidase 14)
- NEWENTRY
- NPC1 (NPC intracellular cholesterol transporter 1)
- OTOF (otoferlin)
- PRKCA (protein kinase C alpha)
- PTPN9 (protein tyrosine phosphatase non-receptor type 9)
- RAB1A (RAB1A, member RAS oncogene family)
- RINT1 (RAD50 interactor 1)
- SCFD1 (sec1 family domain containing 1)
- SEC22B (SEC22 homolog B, vesicle trafficking protein)
- SETX (senataxin)
- SLC12A3 (solute carrier family 12 member 3)
- SLC6A3 (solute carrier family 6 member 3)
- SMPD1 (sphingomyelin phosphodiesterase 1)
- SNAP25 (synaptosome associated protein 25)
- SPATA31A7 (SPATA31 subfamily A member 7)
- STX11 (syntaxin 11)
- STX12 (syntaxin 12)
- STX16 (syntaxin 16)
- STX17 (syntaxin 17)
- STX18 (syntaxin 18)
- STX1A (syntaxin 1A)
- STX1B (syntaxin 1B)
- STX3 (syntaxin 3)
- STX4 (syntaxin 4)
- STX5 (syntaxin 5)
- STX6 (syntaxin 6)
- STX7 (syntaxin 7)
- STX8 (syntaxin 8)
- STXBP1 (syntaxin binding protein 1)
- STXBP2 (syntaxin binding protein 2)
- STXBP3 (syntaxin binding protein 3)
- STXBP4 (syntaxin binding protein 4)
- STXBP6 (syntaxin binding protein 6)
- SYT1 (synaptotagmin 1)
- TXLNA (taxilin alpha)
- TXLNB (taxilin beta)
- TXLNG (taxilin gamma)
- VAMP3 (vesicle associated membrane protein 3)
- VAMP4 (vesicle associated membrane protein 4)
- VAMP7 (vesicle associated membrane protein 7)
- VAMP8 (vesicle associated membrane protein 8)
- VPS51 (VPS51 subunit of GARP complex)
- VTI1A (vesicle transport through interaction with t-SNAREs 1A)
- VTI1B (vesicle transport through interaction with t-SNAREs 1B)
- WNK4 (WNK lysine deficient protein kinase 4)
- ZW10 (zw10 kinetochore protein)
